embryonic digestive tract morphogenesis
Homo sapiens, Harmonizome dataset GO Biological Process Annotations 2025

The process in which the anatomical structures of the digestive tract are generated and organized during embryonic development. The digestive tract is the anatomical structure through which food passes and is processed. (Gene Ontology, GO_0048557)

Link: http://amigo.geneontology.org/amigo/term/GO:0048557
Set type: biological process
Association: gene-biological process associations from curated gene annotations
Measurement: association by literature curation

Genes (9):
FGFR2 FOXF1 ID2 NIPBL PDGFRA RBPMS2 SIX2 SOX11 TCF21
